Organism: Danio rerio
Source: FishEnrichr library GO Biological Process 2018
Set type: genes annotated to a Gene Ontology biological process

Genes (11):
carm1, carm1l, LOC556054, prmt1, prmt2, prmt3, prmt5, prmt6, prmt7, prmt8b, prmt9

Gene list: peptidyl-arginine methylation (GO:0018216)
